Organism: Mus musculus
Source: PANTHER Pathway, Enrichment Map gene sets
Note: members projected from human orthologs

Genes (5):
- Inmt (indolethylamine N-methyltransferase)
- Fmo3 (flavin containing monooxygenase 3)
- Ugt1a2 (UDP glucuronosyltransferase 1 family, polypeptide A2)
- Cyp2a5 (cytochrome P450, family 2, subfamily a, polypeptide 5)
- Ugt1a5 (UDP glucuronosyltransferase 1 family, polypeptide A5)

Pathway: Nicotine_degradation
Identifier: P05914
